# mesangial proliferative glomerulonephritis

Organism: Drosophila melanogaster
Source: Alliance of Genome Resources disease annotations
Evidence codes: IEA electronic annotation

Inflammation of the renal glomeruli characterized histologically by proliferation of MESANGIAL CELLS and increase in the MESANGIAL EXTRACELLULAR MATRIX.

Associated genes (7):
- btl (breathless): marker via orthology, IEA based on Fgfr1 (Rno)
- C3G (C3G guanyl-nucleotide exchange factor): marker via orthology, IEA based on Rapgef1 (Rno)
- CG7497 (uncharacterized protein): implicated via orthology, IEA based on Ptger2 (Rno)
- Gadd45 (Growth arrest and DNA damage-inducible 45): marker via orthology, IEA based on Gadd45g (Rno)
- Hr38 (Hormone receptor-like in 38): marker via orthology, IEA based on Nr4a1 (Rno)
- htl (heartless): marker via orthology, IEA based on Fgfr1 (Rno)
- if (inflated): marker via orthology, IEA based on Itga8 (Rno)

Further genes annotated to more specific terms (9):
Ccn, Cdk2, CG6867, dap, Dgkepsilon, Hasp, nej, Sox15, SPARC

Identifier: DOID:4783
Synonyms: mesangioproliferative glomerulonephritis
Parent terms: is a glomerulonephritis
Child terms with annotated genes: Chronic Mesangial Proliferative Glomerulonephritis (9)
